Organism: Homo sapiens
Source: Harmonizome dataset HMDB Metabolites of Enzymes
Set type: metabolite
Association: protein-metabolite associations by manual literature curation
Measurement: association by literature curation

Genes (3):
- CYP2C19 (cytochrome P450 family 2 subfamily C member 19)
- CYP3A4 (cytochrome P450 family 3 subfamily A member 4)
- ATP4A (ATPase H+/K+ transporting subunit alpha)

Gene list: Esomeprazole
A 5-methoxy-2-{[(4-methoxy-3,5-dimethylpyridin-2-yl)methyl]sulfinyl}-1H-benzimidazole that has S configuration at the sulfur atom. An inhibitor of gastric acid secretion, it is used (generally as its sodium or magnesium salt) for the treatment of gastro-oesophageal reflux disease, dyspepsia, peptic ulcer disease, and Zollinger-Ellison syndrome. (Chemical Entities of Biological Interest Ontology, CHEBI_50275)
Link: http://www.hmdb.ca/metabolites/HMDB14874
